# choline transport

Organism: Bos taurus
Source: Gene Ontology annotations
Aspect: biological process
Evidence codes: IBA biological aspect of ancestor; IEA electronic annotation; ISS sequence or structural similarity

The directed movement of choline into, out of or within a cell, or between cells, by means of some agent such as a transporter or pore. Choline (2-hydroxyethyltrimethylammonium) is an amino alcohol that occurs widely in living organisms as a constituent of certain types of phospholipids and in the neurotransmitter acetylcholine.

Genes annotated directly (5):
- SLC44A2 (solute carrier family 44 member 2): involved in, ISS
- SLC44A4 (solute carrier family 44 member 4): involved in, ISS; IBA
- SLC35F5 (solute carrier family 35 member F5): involved in, ISS
- SLC25A48 (solute carrier family 25 member 48): involved in, IEA; ISS
- SLC22A1 (solute carrier family 22 member 1): involved in, ISS; IEA

Genes annotated directly: involved in, IEA (8):
SLC44A1, SLC5A7, SLC44A5, SEC14L1, SLC22A2, FLVCR1, LOC509034, SLC22A3

Identifier: GO:0015871
Parent terms: is a nitrogen compound transport
